NR1H4 (nuclear receptor subfamily 1 group H member 4)
Homo sapiens, ChIP-Atlas target genes

Method: ChIP-seq peaks within 1 kb of the transcription start site, averaged over public experiments; at most 1,000 genes are listed

Genes ranked by mean peak score (114):
- CLDN9 (claudin 9)
- RGPD8 (RANBP2 like and GRIP domain containing 8)
- RGPD5 (RANBP2 like and GRIP domain containing 5)
- ABCB11 (ATP binding cassette subfamily B member 11)
- RNF111 (ring finger protein 111)
- C3 (complement C3)
- PPAT (phosphoribosyl pyrophosphate amidotransferase)
- PAICS (phosphoribosylaminoimidazole carboxylase and phosphoribosylaminoimidazolesuccinocarboxamide synthase)
- REXO4 (RNA exonuclease 4)
- ARNT (aryl hydrocarbon receptor nuclear translocator)
- KNG1 (kininogen 1)
- LOC102724652 (crystallin alpha A2)
- CRYAA (crystallin alpha A)
- LINC03041 (long independently transcribed non-coding RNA 3041)
- ICAM1 (intercellular adhesion molecule 1)
- PPIL2 (peptidylprolyl isomerase like 2)
- APOA2 (apolipoprotein A2)
- GRHPR (glyoxylate and hydroxypyruvate reductase)
- UGT2B10 (UDP glucuronosyltransferase family 2 member B10)
- RNASE4 (ribonuclease A family member 4)
- ANG (angiogenin)
- CFB (complement factor B)
- VASN (vasorin)
- SERPINC1 (serpin family C member 1)
- SH3D19 (SH3 domain containing 19)
- NRL (neural retina leucine zipper)
- DCAF11 (DDB1 and CUL4 associated factor 11)
- CHPT1 (choline phosphotransferase 1)
- IBTK (inhibitor of Bruton tyrosine kinase)
- CIBAR1 (CBY1 interacting BAR domain containing 1)
- NR0B2 (nuclear receptor subfamily 0 group B member 2)
- LOC730098 (uncharacterized LOC730098)
- ITIH3 (inter-alpha-trypsin inhibitor heavy chain 3)
- TXNDC5 (thioredoxin domain containing 5)
- NDRG2 (NDRG family member 2)
- RBP4 (retinol binding protein 4)
- SDC1 (syndecan 1)
- SCO2 (synthesis of cytochrome C oxidase 2)
- TBC1D10B (TBC1 domain family member 10B)
- MYL11 (myosin light chain 11)
- B9D1 (B9 domain containing 1)
- SPIN1 (spindlin 1)
- RTP3 (receptor transporter protein 3)
- TMBIM6 (transmembrane BAX inhibitor motif containing 6)
- THAP10 (THAP domain containing 10)
- LRRC49 (leucine rich repeat containing 49)
- TAGLN2 (transgelin 2)
- SLC51B (SLC51 subunit beta)
- ALDOC (aldolase, fructose-bisphosphate C)
- LRRFIP2 (LRR binding FLII interacting protein 2)
- MGAT4B (alpha-1,3-mannosyl-glycoprotein 4-beta-N-acetylglucosaminyltransferase B)
- TMED9 (transmembrane p24 trafficking protein 9)
- APOL3 (apolipoprotein L3)
- AJUBA (ajuba LIM protein)
- KEAP1 (kelch like ECH associated protein 1)
- DHCR7 (7-dehydrocholesterol reductase)
- HDDC2 (HD domain containing 2)
- UROC1 (urocanate hydratase 1)
- CYP2D6 (cytochrome P450 family 2 subfamily D member 6 (gene/pseudogene))
- UBB (ubiquitin B)
- MOV10L1 (Mov10 like RNA helicase 1)
- PTPRF (protein tyrosine phosphatase receptor type F)
- SHTN1 (shootin 1)
- NAT8 (N-acetyltransferase 8 (putative))
- LGI4 (leucine rich repeat LGI family member 4)
- AGT (angiotensinogen)
- CYP4A22 (cytochrome P450 family 4 subfamily A member 22)
- CGNL1 (cingulin like 1)
- FCAMR (Fc alpha and mu receptor)
- NTAN1 (N-terminal asparagine amidase)
- NBR1 (NBR1 autophagy cargo receptor)
- LRIG2 (leucine rich repeats and immunoglobulin like domains 2)
- ACLY (ATP citrate lyase)
- ASB9 (ankyrin repeat and SOCS box containing 9)
- SAA1 (serum amyloid A1)
- AGXT (alanine--glyoxylate aminotransferase)
- PHYH (phytanoyl-CoA 2-hydroxylase)
- TMEM17 (transmembrane protein 17)
- CES2 (carboxylesterase 2)
- SNX17 (sorting nexin 17)
- EIF2B4 (eukaryotic translation initiation factor 2B subunit delta)
- ZSCAN5A (zinc finger and SCAN domain containing 5A)
- NFKBIA (NFKB inhibitor alpha)
- HORMAD2 (HORMA domain containing 2)
- NOTUM (notum, palmitoleoyl-protein carboxylesterase)
- PPME1 (protein phosphatase methylesterase 1)
- C2CD3 (C2 domain containing 3 centriole elongation regulator)
- C22orf39 (chromosome 22 open reading frame 39)
- SREBF2 (sterol regulatory element binding transcription factor 2)
- PROK1 (prokineticin 1)
- IFT70A (intraflagellar transport 70A)
- TOP1MT (DNA topoisomerase I mitochondrial)
- ALDH3A2 (aldehyde dehydrogenase 3 family member A2)
- CYP7A1 (cytochrome P450 family 7 subfamily A member 1)
- SCARB1 (scavenger receptor class B member 1)
- SREBF1 (sterol regulatory element binding transcription factor 1)
- INS (insulin)
- GCG (glucagon)
- PSMD10 (proteasome 26S subunit, non-ATPase 10)
- CES1 (carboxylesterase 1)
- CYP3A4 (cytochrome P450 family 3 subfamily A member 4)
- ADH1A (alcohol dehydrogenase 1A (class I), alpha polypeptide)
- ERBB2 (erb-b2 receptor tyrosine kinase 2)
- VIPR1 (vasoactive intestinal peptide receptor 1)
- SLC1A5 (solute carrier family 1 member 5)
- PCSK9 (proprotein convertase subtilisin/kexin type 9)
- NR1I2 (nuclear receptor subfamily 1 group I member 2)
- GADL1 (GAD like acidic amino acid decarboxylase 1)
- FMO3 (flavin containing dimethylaniline monoxygenase 3)
- CSAD (cysteine sulfinic acid decarboxylase)
- APOA1 (apolipoprotein A1)
- ABCC4 (ATP binding cassette subfamily C member 4 (PEL blood group))
- ABCA1 (ATP binding cassette subfamily A member 1)
- PPARG (peroxisome proliferator activated receptor gamma)
